RNA5S10 (Homo sapiens): relations recorded in curated interaction databases

RNA5S10 interacts with TRIM25 (BioGRID) [PMID 29117863].